Organism: Homo sapiens
Source: Enrichr library Cancer Cell Line Encyclopedia
Set type: genes highly expressed in a cancer cell line relative to other lines
Resource: https://portals.broadinstitute.org/ccle/home

Genes (291):
ABCA13, ACP3, ADAMDEC1, ADCY4, ADGRG3, ADORA3, AIF1, ALOX5AP, AMPD3, ANKRD45, AOAH, APOBEC3A, APOBR, ARMH1, ARRB2, ATP8B4, AZU1, BIN2, BPESC1, BPI, C11orf21, C1orf162, C3AR1, C5AR1, CACNA2D3,
CALHM6, CAMP, CC2D2B, CCL23, CCL5, CCR1, CCR2, CCT6B, CD163, CD1D, CD244, CD300A, CD300LF, CD33, CD4, CD69, CD93, CDADC1, CEACAM3, CEACAM4, CEBPA, CEBPE, CFD, CFP, CHI3L1,
CLEC12A, CLEC12B, CLEC2B, CLEC4D, CLEC4E, CLEC5A, CLECL1, COMMD3, COMMD6, CSF1R, CSF3R, CST7, CTSG, CX3CR1, CXCR2, CYBB, CYP46A1, CYTH4, DCANP1, DDX53, DEFA4, DYNLT5, ELANE, ELOVL3, ENTPD1,
FAM124A, FBXO15, FBXO4, FCER1G, FCGRT, FFAR2, FGL2, FLJ35024, FLRT1, FLT3, FOLR3, FPR2, FRY-AS1, FYB1, GABRG1, GABRG2, GAPT, GBP5, GFI1, GGACT, GHRL, GPBAR1, GPR18, GPR34, GPR61,
GPR83, GPR84, GSG1, GVINP1, HAL, HCK, HCST, HOXA6, HP, HSD11B1, HVCN1, ICAM4, IL17D, IL17RA, IL18BP, IL18RAP, IL22RA2, INKA1, IPCEF1, IRF5, IRF8, IRGM, ITGAM, ITGAX, ITGB2,
ITIH4, KCNE1, KCNIP2, KCNMB1, LAIR1, LAT2, LECT2, LGALS12, LILRA1, LILRA2, LILRA3, LILRB2, LINC00477, LMO2, LOC100129726, LOC100169752, LOC100288432, LOC100289187, LOC100506252, LOC100506374, LOC100506866, LOC100507111, LOC100507398, LOC100507525, LOC100507557,
LOC283050, LOC283663, LOC339524, LOC641467, LOXHD1, LPAR4, LPO, LRMDA, LST1, LTC4S, LTF, LYG2, LYL1, LYST, LYZ, MADCAM1, MATK, MCEMP1, MGAM, MGC13053, MIR4500HG, MNDA, MROCKI, MS4A14, MS4A3,
MS4A6A, MS4A7, MTIF3, MTMR6, MUC15, MYO1F, N4BP2L2, NCKAP1L, NEBL, NFAM1, NFE2, NINJ2, NIPSNAP3B, NKG7, NLRP12, NLRP3, NME8, NSUN5P1, NTNG2, NXF3, OLIG1, ORM1, ORM2, OSCAR, P2RX1,
P2RY13, PARVG, PCDH12, PIK3CG, PILRA, PIWIL4, PLB1, PLEK, PNPLA1, PPBPP2, PRAM1, PROX2, PRSS37, PRTN3, PSMA5, PSMC2, PSTPIP1, RAB37, RASSF4, RETN, RGL4, RGS18, RIPK3, RNASE2, RNASE2CP,
RNASE3, RNASEH2B, RNF6, RTN4RL2, RXFP2, S100A8, SAG, SAP18, SEC16B, SEL1L2, SERPINB10, SERPINB8, SHLD1, SIGLEC1, SIGLEC10, SIGLEC11, SIGLEC16, SIGLEC17P, SIGLEC5, SIRPB2, SIRPD, SLA, SLAMF8, SLC2A5, SLC2A9,
SLCO4C1, SPAG6, SPATA9, SPNS3, SPRYD7, STAR, SUCNR1, TAGAP, TBXAS1, TFEC, THBS4, TIPE2, TMEM229B, TMEM266, TMEM71, TMEM80, TNFSF13B, TNFSF14, TRAV22, TRAV36DV7, TRBV7-3, TREM2, TREML4, TRPC2, TRPC7,
TSLP, TSPAN16, TSPOAP1, TTTY14, TYROBP, UPB1, UPP2, VIT, VSIG4, WDR49, XK, ZNF230, ZNF333, ZNF438, ZNF541, ZNF763

Gene set: P31FUJ HAEMATOPOIETIC AND LYMPHOID TISSUE
